# decreased biotin import

Organism: Schizosaccharomyces pombe
Source: PomBase single-locus phenotype annotations

A cellular process phenotype observed in the vegetative growth phase of the life cycle in which the import of biotin into the cell occurs to a lower extent than normal.

Genes whose perturbation gives this phenotype (1):
- vht1 (plasma membrane vitamin H transmembrane transporter Vht1): vht1delta (deletion, Substance quantification) PMID:12557275

Identifier: FYPO:0003388
Synonyms: decreased biotin import across plasma membrane; decreased biotin import during vegetative growth; decreased biotin import into cell; decreased biotin uptake; reduced biotin import
Parent terms: is a abnormal biotin import
